cervico-thoracic ganglion
Mus musculus, Alliance of Genome Resources curated wild-type expression

Identifier: EMAPA:18226
Parent terms: is a paravertebral ganglion
Aspect: anatomical structure

Genes expressed here (601):
- Eml6: (TS23, RNA in situ) PMID:21267068
- Fdft1: (TS23, RNA in situ) PMID:21267068
- Cdipt (CDP-diacylglycerol--inositol 3-phosphatidyltransferase): (TS23, RNA in situ) PMID:21267068
- Cpt1c: (TS23, RNA in situ) PMID:21267068
- Mrps30: (TS23, RNA in situ) PMID:21267068
- Ppm1l: (TS23, RNA in situ) PMID:21267068
- Klc1: (TS23, RNA in situ) PMID:21267068
- Smarca4: (TS23, RNA in situ) PMID:21267068
- Ntrk1: (TS23, RNA in situ) PMID:21267068
- Myo5a (myosin VA): (TS23, RNA in situ) PMID:21267068
- Zfp811: (TS23, RNA in situ) PMID:21267068
- Exd2: (TS23, RNA in situ) PMID:21267068
- Bex2: (TS23, RNA in situ) PMID:21267068
- Zcchc12 (zinc finger, CCHC domain containing 12): (TS23, RNA in situ) PMID:21267068
- Pafah1b1: (TS23, RNA in situ) PMID:21267068
- Rgs4: (TS23, RNA in situ) PMID:21267068; (TS21, RNA in situ) PMID:14627646
- Chrna3 (cholinergic receptor, nicotinic, alpha polypeptide 3): (TS23, RNA in situ) PMID:21267068
- Kif5c: (TS23, RNA in situ) PMID:21267068
- Gdap1l1: (TS23, RNA in situ) PMID:21267068
- Dcx: (TS23, RNA in situ) PMID:21267068
- Nipsnap1: (TS23, RNA in situ) PMID:21267068
- Ywhah: (TS23, RNA in situ) PMID:21267068
- Scg5: (TS23, RNA in situ) PMID:21267068
- Ttyh1 (tweety family member 1): (TS23, RNA in situ) PMID:21267068
- Slc39a3: (TS23, RNA in situ) PMID:21267068
- Syn1: (TS23, RNA in situ) PMID:21267068
- Arhgef28 (Rho guanine nucleotide exchange factor 28): (TS23, RNA in situ) PMID:21267068
- Rab6b: (TS23, RNA in situ) PMID:21267068
- Dlgap2: (TS23, RNA in situ) PMID:21267068
- Ube2e1: (TS23, RNA in situ) PMID:21267068
- Tpgs2: (TS23, RNA in situ) PMID:21267068
- E030030I06Rik (RIKEN cDNA E030030I06 gene): (TS23, RNA in situ) PMID:21267068
- Iglon5: (TS23, RNA in situ) PMID:21267068
- Tuba3b: (TS23, RNA in situ) PMID:21267068
- Kidins220: (TS23, RNA in situ) PMID:21267068
- Cdc7: (TS23, RNA in situ) PMID:21267068
- Elavl2: (TS23, RNA in situ) PMID:21267068
- Mrpl20: (TS23, RNA in situ) PMID:21267068
- Hdac4: (TS23, RNA in situ) PMID:21267068
- Chmp2a: (TS23, RNA in situ) PMID:21267068
- Fhod1: (TS23, RNA in situ) PMID:21267068
- Stc1: (TS23, RNA in situ) PMID:21267068
- Atcay: (TS23, RNA in situ) PMID:21267068
- Pcgf1: (TS23, RNA in situ) PMID:21267068
- Dcps (decapping enzyme, scavenger): (TS23, RNA in situ) PMID:21267068
- Snapc3: (TS23, RNA in situ) PMID:21267068
- Haus3: (TS23, RNA in situ) PMID:21267068
- Slc36a1: (TS23, RNA in situ) PMID:21267068
- Atl2: (TS23, RNA in situ) PMID:21267068
- Rtl8a: (TS23, RNA in situ) PMID:21267068
- Slc43a2 (solute carrier family 43, member 2): (TS23, RNA in situ) PMID:21267068
- Ifrd1: (TS23, RNA in situ) PMID:21267068
- Ppm1h: (TS23, RNA in situ) PMID:21267068
- Dcun1d5: (TS23, RNA in situ) PMID:21267068
- Kif1a: (TS23, RNA in situ) PMID:21267068
- Gng3: (TS23, RNA in situ) PMID:21267068
- Zfp57: (TS23, RNA in situ) PMID:21267068
- Rab6a: (TS23, RNA in situ) PMID:21267068
- BC061237: (TS23, RNA in situ) PMID:21267068
- Hmg20a: (TS23, RNA in situ) PMID:21267068
- Plxna4 (plexin A4): (TS23, RNA in situ) PMID:21267068
- Pnma2: (TS23, RNA in situ) PMID:21267068
- Syt1: (TS23, RNA in situ) PMID:21267068
- Acvr2b: (TS23, RNA in situ) PMID:21267068
- Celsr3: (TS23, RNA in situ) PMID:21267068
- Spry4: (TS23, RNA in situ) PMID:21267068
- Aacs: (TS23, RNA in situ) PMID:21267068
- Btbd3: (TS23, RNA in situ) PMID:21267068
- Hand1: (TS23, RNA in situ) PMID:21267068
- Tcf25: (TS23, RNA in situ) PMID:21267068
- Akt3: (TS23, RNA in situ) PMID:21267068
- Dmxl2: (TS23, RNA in situ) PMID:21267068
- Atp6v0b: (TS23, RNA in situ) PMID:21267068
- Nudt11: (TS23, RNA in situ) PMID:21267068
- Slc25a1: (TS23, RNA in situ) PMID:21267068
- Lrrn2: (TS23, RNA in situ) PMID:21267068
- Pclo: (TS23, RNA in situ) PMID:21267068
- Bmerb1: (TS23, RNA in situ) PMID:21267068
- Bdh1: (TS23, RNA in situ) PMID:21267068
- Acaca: (TS23, RNA in situ) PMID:21267068
- Gnb4 (guanine nucleotide binding protein (G protein), beta 4): (TS23, RNA in situ) PMID:21267068
- Nop14: (TS23, RNA in situ) PMID:21267068
- Hmgcr: (TS23, RNA in situ) PMID:21267068
- Spock1 (sparc/osteonectin, cwcv and kazal-like domains proteoglycan 1): (TS23, RNA in situ) PMID:21267068
- Gnl2: (TS23, RNA in situ) PMID:21267068
- Sms (spermine synthase): (TS23, RNA in situ) PMID:21267068
- Plekha1 (pleckstrin homology domain containing A1): (TS23, RNA in situ) PMID:21267068
- Tmem35a: (TS23, RNA in situ) PMID:21267068
- Disp2: (TS23, RNA in situ) PMID:21267068
- Cript: (TS23, RNA in situ) PMID:21267068
- Kcnip1: (TS23, RNA in situ) PMID:21267068
- Lancl2: (TS23, RNA in situ) PMID:21267068
- Gm6676: (TS23, RNA in situ) PMID:21267068
- Usp20: (TS23, RNA in situ) PMID:21267068
- Polb: (TS23, RNA in situ) PMID:21267068
- Pcsk1n: (TS23, RNA in situ) PMID:21267068
- Pcx: (TS23, RNA in situ) PMID:21267068
- Lcor: (TS23, RNA in situ) PMID:21267068
- Mapk8ip2: (TS23, RNA in situ) PMID:21267068
- Gpr173: (TS23, RNA in situ) PMID:21267068
- Pbk: (TS23, RNA in situ) PMID:21267068
- Agk: (TS23, RNA in situ) PMID:21267068
- Rgs7: (TS23, RNA in situ) PMID:21267068
- Gtf2h5: (TS23, RNA in situ) PMID:21267068
- Tubb3: (TS23, RNA in situ) PMID:21267068
- Snca (synuclein, alpha): (TS22, immunohistochemistry) PMID:20079841
- Mapt: (TS23, RNA in situ) PMID:21267068
- Idh1: (TS23, RNA in situ) PMID:21267068
- Mir291a: (TS23, RNA in situ) PMID:21267068
- Gdpd1: (TS23, RNA in situ) PMID:21267068
- Emb: (TS23, RNA in situ) PMID:21267068
- Clpb: (TS23, RNA in situ) PMID:21267068
- Cbln2: (TS23, RNA in situ) PMID:21267068
- Diablo (diablo, IAP-binding mitochondrial protein): (TS23, RNA in situ) PMID:21267068
- Pcyt1b: (TS23, RNA in situ) PMID:21267068
- Ache: (TS23, RNA in situ) PMID:21267068
- 5031439G07Rik: (TS23, RNA in situ) PMID:21267068
- Slc6a2: (TS23, RNA in situ) PMID:21267068
- Dnajb5: (TS23, RNA in situ) PMID:21267068
- Syngr3: (TS23, RNA in situ) PMID:21267068
- Stx2: (TS23, RNA in situ) PMID:21267068
- Serinc1: (TS23, RNA in situ) PMID:21267068
- Mxra7: (TS23, RNA in situ) PMID:21267068
- Tppp3: (TS23, RNA in situ) PMID:21267068
- Alkbh8: (TS23, RNA in situ) PMID:21267068
- Sergef: (TS23, RNA in situ) PMID:21267068
- Ctif: (TS23, RNA in situ) PMID:21267068
- Dis3l2: (TS23, RNA in situ) PMID:21267068
- Nnat: (TS23, RNA in situ) PMID:21267068
- Pcbd1: (TS23, RNA in situ) PMID:21267068
- Trappc14 (trafficking protein particle complex 14): (TS23, RNA in situ) PMID:21267068
- Klhl24: (TS23, RNA in situ) PMID:21267068
- Ckap5: (TS23, RNA in situ) PMID:21267068
- Acsl4 (acyl-CoA synthetase long-chain family member 4): (TS23, RNA in situ) PMID:21267068
- Gdf6: (TS23, RNA in situ) PMID:21267068
- Ppme1: (TS23, RNA in situ) PMID:21267068
- Tecr: (TS23, RNA in situ) PMID:21267068
- Bmp3: (TS23, RNA in situ) PMID:21267068
- Idi1: (TS23, RNA in situ) PMID:21267068
- Slc4a8: (TS23, RNA in situ) PMID:21267068
- Xkr6: (TS23, RNA in situ) PMID:21267068
- Cd9: (TS23, RNA in situ) PMID:21267068
- Nuak2: (TS23, RNA in situ) PMID:21267068
- Rusc1: (TS23, RNA in situ) PMID:21267068
- Hsp90aa1 (heat shock protein 90, alpha (cytosolic), class A member 1): (TS23, RNA in situ) PMID:21267068
- Cyb561: (TS23, RNA in situ) PMID:21267068
- Acly: (TS23, RNA in situ) PMID:21267068
- Psmd12: (TS23, RNA in situ) PMID:21267068
- Klf7: (TS23, RNA in situ) PMID:21267068
- Ptp4a1: (TS23, RNA in situ) PMID:21267068
- Gde1: (TS23, RNA in situ) PMID:21267068
- Supt5: (TS23, RNA in situ) PMID:21267068
- Sox4: (TS23, RNA in situ) PMID:21267068
- Tfip11: (TS23, RNA in situ) PMID:21267068
- Zcchc18: (TS23, RNA in situ) PMID:21267068
- Zfp664: (TS23, RNA in situ) PMID:21267068
- Ccnd1: (TS23, RNA in situ) PMID:21267068
- Tnfrsf21: (TS23, RNA in situ) PMID:21267068
- Chrna7 (cholinergic receptor, nicotinic, alpha polypeptide 7): (TS23, RNA in situ) PMID:21267068
- Mycbp2: (TS23, RNA in situ) PMID:21267068
- Bex1: (TS23, RNA in situ) PMID:21267068
- Rhebl1: (TS23, RNA in situ) PMID:21267068
- Shtn1: (TS23, RNA in situ) PMID:21267068
- Mmd2: (TS23, RNA in situ) PMID:21267068
- Frmd5: (TS23, RNA in situ) PMID:21267068
- Kbtbd11: (TS23, RNA in situ) PMID:21267068
- Hectd4: (TS23, RNA in situ) PMID:21267068
- Shf: (TS23, RNA in situ) PMID:21267068
- Cxcr4: (TS23, RNA in situ) PMID:21267068
- Madd: (TS23, RNA in situ) PMID:21267068
- Klhdc2: (TS23, RNA in situ) PMID:21267068
- Mageh1: (TS23, RNA in situ) PMID:21267068
- Dcun1d4: (TS23, RNA in situ) PMID:21267068
- Coa5: (TS23, RNA in situ) PMID:21267068
- Senp5: (TS23, RNA in situ) PMID:21267068
- Parp6: (TS23, RNA in situ) PMID:21267068
- Vps33a: (TS23, RNA in situ) PMID:21267068
- Eif2b1: (TS23, RNA in situ) PMID:21267068
- Stx7: (TS23, RNA in situ) PMID:21267068
- Pcdha7: (TS23, RNA in situ) PMID:21267068
- Cplx1: (TS23, RNA in situ) PMID:21267068
- Agpat5: (TS23, RNA in situ) PMID:21267068
- Fastkd5 (FAST kinase domains 5): (TS23, RNA in situ) PMID:21267068
- Ivns1abp: (TS23, RNA in situ) PMID:21267068
- Lss: (TS23, RNA in situ) PMID:21267068
- Ina: (TS23, RNA in situ) PMID:21267068
- Cflar: (TS23, RNA in situ) PMID:21267068
- Rad51: (TS23, RNA in situ) PMID:21267068
- Rundc3a: (TS23, RNA in situ) PMID:21267068
- Ncald: (TS23, RNA in situ) PMID:21267068
- Faah: (TS23, RNA in situ) PMID:21267068
- Rps6ka2: (TS23, RNA in situ) PMID:21267068
- Gsk3b: (TS23, RNA in situ) PMID:21267068
- Gap43: (TS23, RNA in situ) PMID:21267068
- Herc1: (TS23, RNA in situ) PMID:21267068
- Echdc1: (TS23, RNA in situ) PMID:21267068
- Slc2a12: (TS23, RNA in situ) PMID:21267068
- Gabarapl1: (TS23, RNA in situ) PMID:21267068
- Insig1: (TS23, RNA in situ) PMID:21267068
- Slc18a1: (TS23, RNA in situ) PMID:21267068
- Drg1: (TS22, RNA in situ) PMID:1280421
- Tubb4a: (TS23, RNA in situ) PMID:21267068
- Mmgt1: (TS23, RNA in situ) PMID:21267068
- Scd3: (TS23, RNA in situ) PMID:21267068
- Tln2: (TS23, RNA in situ) PMID:21267068
- Kcnc4: (TS23, RNA in situ) PMID:21267068
- Ap3b2: (TS23, RNA in situ) PMID:21267068
- Ap3m2: (TS23, RNA in situ) PMID:21267068
- Gigyf1: (TS23, RNA in situ) PMID:21267068
- Wdr37: (TS23, RNA in situ) PMID:21267068
- Abtb1: (TS23, RNA in situ) PMID:21267068
- Dusp26: (TS23, RNA in situ) PMID:21267068
- Sgtb: (TS23, RNA in situ) PMID:21267068
- Unc5b (unc-5 netrin receptor B): (TS23, RNA in situ) PMID:21267068
- Noc3l: (TS23, RNA in situ) PMID:21267068
- Poc5: (TS23, RNA in situ) PMID:21267068
- Iqsec3: (TS23, RNA in situ) PMID:21267068
- Ppfia3: (TS23, RNA in situ) PMID:21267068
- Syt5: (TS23, RNA in situ) PMID:21267068
- Aktip: (TS23, RNA in situ) PMID:21267068
- Fbxo21: (TS23, RNA in situ) PMID:21267068
- Pde9a: (TS23, RNA in situ) PMID:21267068
- Sod2: (TS23, RNA in situ) PMID:21267068
- Acot7: (TS23, RNA in situ) PMID:21267068
- Actl6b: (TS23, RNA in situ) PMID:21267068
- Slc31a1: (TS23, RNA in situ) PMID:21267068
- Pdxp (pyridoxal (pyridoxine, vitamin B6) phosphatase): (TS23, RNA in situ) PMID:21267068
- Nrxn1 (neurexin I): (TS23, RNA in situ) PMID:21267068
- Galnt6: (TS23, RNA in situ) PMID:21267068
- Pcbp3: (TS23, RNA in situ) PMID:21267068
- Zfp7: (TS23, RNA in situ) PMID:21267068
- Wnt5b: (TS23, RNA in situ) PMID:21267068
- Ccser1: (TS23, RNA in situ) PMID:21267068
- Rapgef6: (TS23, RNA in situ) PMID:21267068
- Abr: (TS23, RNA in situ) PMID:21267068
- Slc10a4: (TS23, RNA in situ) PMID:21267068
- Relch: (TS23, RNA in situ) PMID:21267068
- Lnpk: (TS23, RNA in situ) PMID:21267068
- Doc2b: (TS23, RNA in situ) PMID:21267068
- Patz1: (TS23, RNA in situ) PMID:21267068
- Fbxo25: (TS23, RNA in situ) PMID:21267068
- Nicn1: (TS23, RNA in situ) PMID:21267068
- Zdhhc2: (TS23, RNA in situ) PMID:21267068
- Gm16434: (TS23, RNA in situ) PMID:21267068
- Esyt1: (TS23, RNA in situ) PMID:21267068
- Apc2: (TS23, RNA in situ) PMID:21267068
- Rbfox1: (TS23, RNA in situ) PMID:21267068
- Gcnt2: (TS23, RNA in situ) PMID:21267068
- Zc4h2: (TS23, RNA in situ) PMID:21267068
- Sanbr: (TS23, RNA in situ) PMID:21267068
- Tsg101: (TS23, RNA in situ) PMID:21267068
- Ric8a: (TS23, RNA in situ) PMID:21267068
- Selenow (selenoprotein W): (TS23, RNA in situ) PMID:21267068
- Crmp1: (TS23, RNA in situ) PMID:21267068
- Cep120: (TS23, RNA in situ) PMID:21267068
- Rimoc1: (TS23, RNA in situ) PMID:21267068
- Myf6: (TS23, RNA in situ) PMID:21267068
- Mgst3: (TS23, RNA in situ) PMID:21267068
- Atp8a2: (TS23, RNA in situ) PMID:21267068
- Cd200: (TS23, RNA in situ) PMID:21267068
- Nefm: (TS23, RNA in situ) PMID:21267068
- Nacad: (TS23, RNA in situ) PMID:21267068
- Rtl8b: (TS23, RNA in situ) PMID:21267068
- Ufsp1: (TS23, RNA in situ) PMID:21267068
- Nav1: (TS23, RNA in situ) PMID:21267068
- Zwint: (TS23, RNA in situ) PMID:21267068
- Stmn1: (TS23, RNA in situ) PMID:21267068
- Ccdc184: (TS23, RNA in situ) PMID:21267068
- Prnp: (TS23, RNA in situ) PMID:21267068
- Slc20a1: (TS23, RNA in situ) PMID:21267068
- Sarm1: (TS23, RNA in situ) PMID:21267068
- Usp15: (TS23, RNA in situ) PMID:21267068
- Dctn5: (TS23, RNA in situ) PMID:21267068
- Lime1: (TS23, RNA in situ) PMID:21267068
- Nefl: (TS23, RNA in situ) PMID:21267068
- Smdt1: (TS23, RNA in situ) PMID:21267068
- Dhcr24: (TS23, RNA in situ) PMID:21267068
- Pip5k1c: (TS23, RNA in situ) PMID:21267068
- Wasf3: (TS23, RNA in situ) PMID:21267068
- 1810055G02Rik: (TS23, RNA in situ) PMID:21267068
- Gnb3: (TS23, RNA in situ) PMID:21267068
- Syt17: (TS23, RNA in situ) PMID:21267068
- Cep83: (TS23, RNA in situ) PMID:21267068
- Smad2: (TS23, RNA in situ) PMID:21267068
- Mapk11: (TS23, RNA in situ) PMID:21267068
- Mkrn3: (TS23, RNA in situ) PMID:21267068
- Ints15: (TS23, RNA in situ) PMID:21267068
- Zmat4: (TS23, RNA in situ) PMID:21267068
- Nt5c3: (TS23, RNA in situ) PMID:21267068
- Slc25a30: (TS23, RNA in situ) PMID:21267068
- Reep1 (receptor accessory protein 1): (TS23, RNA in situ) PMID:21267068
- Celf3: (TS23, RNA in situ) PMID:21267068
- Maoa: (TS23, RNA in situ) PMID:21267068
- Utp4: (TS23, RNA in situ) PMID:21267068
- Sc5d: (TS23, RNA in situ) PMID:21267068
- Tubg2: (TS23, RNA in situ) PMID:21267068
- Plppr3: (TS23, RNA in situ) PMID:21267068
- Tmem45b: (TS23, RNA in situ) PMID:21267068
- Ube2d1: (TS23, RNA in situ) PMID:21267068
- Nsg1: (TS23, RNA in situ) PMID:21267068
- Ccdc92 (coiled-coil domain containing 92): (TS23, RNA in situ) PMID:21267068
- Mllt11 (myeloid/lymphoid or mixed-lineage leukemia; translocated to, 11): (TS23, RNA in situ) PMID:21267068
- Gdi1: (TS23, RNA in situ) PMID:21267068
- Sema4g: (TS23, RNA in situ) PMID:21267068
- Samd10: (TS23, RNA in situ) PMID:21267068
- Snhg11: (TS23, RNA in situ) PMID:21267068
- Sytl4: (TS23, RNA in situ) PMID:21267068
- Zfp663: (TS23, RNA in situ) PMID:21267068
- Ppp2r5b: (TS23, RNA in situ) PMID:21267068
- Gnao1: (TS23, RNA in situ) PMID:21267068
- Ankrd6: (TS23, RNA in situ) PMID:21267068
- Cxxc4: (TS23, RNA in situ) PMID:21267068
- Stk25: (TS23, RNA in situ) PMID:21267068
- Prkar1b: (TS23, RNA in situ) PMID:21267068
- Chgb: (TS23, RNA in situ) PMID:21267068
- Reep2: (TS23, RNA in situ) PMID:21267068
- Oprl1: (TS23, RNA in situ) PMID:21267068
- Tspan17: (TS23, RNA in situ) PMID:21267068
- Gata3: (TS23, RNA in situ) PMID:21267068
- Vezt: (TS23, RNA in situ) PMID:21267068
- Fgd4: (TS23, RNA in situ) PMID:21267068
- Stmn2: (TS23, RNA in situ) PMID:21267068
- Uchl1: (TS23, RNA in situ) PMID:21267068
- Adgrg1: (TS23, RNA in situ) PMID:21267068
- Akirin1: (TS23, RNA in situ) PMID:21267068
- Anapc4: (TS23, RNA in situ) PMID:21267068
- Ndfip1: (TS23, RNA in situ) PMID:21267068
- Satb1: (TS23, RNA in situ) PMID:21267068
- Rab2b (RAB2B, member RAS oncogene family): (TS23, RNA in situ) PMID:21267068
- Fasn: (TS23, RNA in situ) PMID:21267068
- Acat2: (TS23, RNA in situ) PMID:21267068
- Dstn: (TS23, RNA in situ) PMID:21267068
- Trim2: (TS23, RNA in situ) PMID:21267068
- Reep5: (TS23, RNA in situ) PMID:21267068
- Dlg2: (TS23, RNA in situ) PMID:21267068
- Rtn1: (TS23, RNA in situ) PMID:21267068
- Cadm1: (TS23, RNA in situ) PMID:21267068
- Elovl2: (TS23, RNA in situ) PMID:21267068
- Apc: (TS23, RNA in situ) PMID:21267068
- Hdac10: (TS23, RNA in situ) PMID:21267068
- Ppp1r18: (TS23, RNA in situ) PMID:21267068
- Fbxl22: (TS23, RNA in situ) PMID:21267068
- Isl1: (TS23, knock-in reporter) PMID:23906961
- Htr3b: (TS23, RNA in situ) PMID:21267068
- Diras1: (TS23, RNA in situ) PMID:21267068
- Kdm4b: (TS23, RNA in situ) PMID:21267068
- Atp6v0e2: (TS23, RNA in situ) PMID:21267068
- Tas2r143: (TS23, RNA in situ) PMID:21267068
- Csnk1e: (TS23, RNA in situ) PMID:21267068
- Slc38a1: (TS23, RNA in situ) PMID:21267068
- Prxl2a: (TS23, RNA in situ) PMID:21267068
- Pwwp3a: (TS23, RNA in situ) PMID:21267068
- Carns1: (TS23, RNA in situ) PMID:21267068
- Gng2: (TS23, RNA in situ) PMID:21267068
- Smyd2: (TS23, RNA in situ) PMID:21267068
- Mrgpre: (TS23, RNA in situ) PMID:21267068
- Rtn3: (TS23, RNA in situ) PMID:21267068
- Lrp11: (TS23, RNA in situ) PMID:21267068
- Ampd3: (TS23, RNA in situ) PMID:21267068
- Actr1a: (TS23, RNA in situ) PMID:21267068
- Cend1: (TS23, RNA in situ) PMID:21267068
- Pirt: (TS23, RNA in situ) PMID:21267068
- Scoc: (TS23, RNA in situ) PMID:21267068
- Kif5a: (TS23, RNA in situ) PMID:21267068
- Nrsn1: (TS23, RNA in situ) PMID:21267068
- Porcn: (TS23, RNA in situ) PMID:21267068
- Fam184b: (TS23, RNA in situ) PMID:21267068
- Riok3 (RIO kinase 3): (TS23, RNA in situ) PMID:21267068
- Os9: (TS23, RNA in situ) PMID:21267068
- Pithd1: (TS23, RNA in situ) PMID:21267068
- Pla2g5: (TS23, RNA in situ) PMID:21267068
- Sec11a (SEC11 homolog A, signal peptidase complex subunit): (TS23, RNA in situ) PMID:21267068
- Ptprn: (TS23, RNA in situ) PMID:21267068
- Morn4 (MORN repeat containing 4): (TS23, RNA in situ) PMID:21267068
- Aplp1: (TS23, RNA in situ) PMID:21267068
- Arxes1: (TS23, RNA in situ) PMID:21267068
- Mmp24 (matrix metallopeptidase 24): (TS23, RNA in situ) PMID:21267068
- Agap1: (TS23, RNA in situ) PMID:21267068
- 4930555G01Rik: (TS23, RNA in situ) PMID:21267068
- Lmod3: (TS23, RNA in situ) PMID:21267068
- Mpc1: (TS23, RNA in situ) PMID:21267068
- Lin7a: (TS23, RNA in situ) PMID:21267068
- Tmem63b: (TS23, RNA in situ) PMID:21267068
- Epb41l4a (erythrocyte membrane protein band 4.1 like 4a): (TS23, RNA in situ) PMID:21267068
- Ube4a: (TS23, RNA in situ) PMID:21267068
- Tlx2: (TS23, RNA in situ) PMID:21267068
- Sgcb (sarcoglycan, beta (dystrophin-associated glycoprotein)): (TS23, RNA in situ) PMID:21267068
- Gripap1: (TS23, RNA in situ) PMID:21267068
- Hspa2: (TS23, RNA in situ) PMID:21267068
- Abcg4: (TS23, RNA in situ) PMID:21267068
- Zfhx3: (TS23, RNA in situ) PMID:21267068
- Atp6v0c: (TS23, RNA in situ) PMID:21267068
- Cacng4: (TS23, RNA in situ) PMID:21267068
- Bcas2 (BCAS2 pre-mRNA processing factor): (TS23, RNA in situ) PMID:21267068
- Creld1: (TS23, RNA in situ) PMID:21267068
- Cetn3: (TS23, RNA in situ) PMID:21267068
- Trappc6b (trafficking protein particle complex 6B): (TS23, RNA in situ) PMID:21267068
- Kri1 (KRI1 homolog): (TS23, RNA in situ) PMID:21267068
- Scrn1: (TS23, RNA in situ) PMID:21267068
- Cacng5: (TS23, RNA in situ) PMID:21267068
- Prkar1a: (TS23, RNA in situ) PMID:21267068
- Ggt7: (TS23, RNA in situ) PMID:21267068
- Sez6l2: (TS23, RNA in situ) PMID:21267068
- Pfn2: (TS23, RNA in situ) PMID:21267068
- Lrp12: (TS23, RNA in situ) PMID:21267068
- Nceh1: (TS23, RNA in situ) PMID:21267068
- Gda: (TS23, RNA in situ) PMID:21267068
- Tmem184c: (TS23, RNA in situ) PMID:21267068
- Cacnb3: (TS23, RNA in situ) PMID:21267068
- Adcyap1r1: (TS23, RNA in situ) PMID:21267068
- Ppm1a: (TS23, RNA in situ) PMID:21267068
- Slco3a1: (TS23, RNA in situ) PMID:21267068
- Clcn6: (TS23, RNA in situ) PMID:21267068
- Pgap4: (TS23, RNA in situ) PMID:21267068
- Osbpl9 (oxysterol binding protein-like 9): (TS23, RNA in situ) PMID:21267068
- Prpsap2: (TS23, RNA in situ) PMID:21267068
- Trappc4: (TS23, RNA in situ) PMID:21267068
- Phf6: (TS23, RNA in situ) PMID:21267068
- Zmiz2 (zinc finger, MIZ-type containing 2): (TS23, RNA in situ) PMID:21267068
- Kcnj14: (TS23, RNA in situ) PMID:21267068
- Igsf21: (TS23, RNA in situ) PMID:21267068
- Zfp2 (zinc finger protein 2): (TS23, RNA in situ) PMID:21267068
- Tubb6: (TS23, RNA in situ) PMID:21267068
- Wdfy3: (TS23, RNA in situ) PMID:21267068
- Copb2: (TS23, RNA in situ) PMID:21267068
- Rere (arginine glutamic acid dipeptide (RE) repeats): (TS23, RNA in situ) PMID:21267068
- Scn8a: (TS23, RNA in situ) PMID:21267068
- Snrpn: (TS23, RNA in situ) PMID:21267068
- Polr1d: (TS23, RNA in situ) PMID:21267068
- Tfap2b: (TS23, RNA in situ) PMID:21267068
- Myt1: (TS23, RNA in situ) PMID:21267068
- Lad1: (TS23, RNA in situ) PMID:21267068
- Vwa5b2: (TS23, RNA in situ) PMID:21267068
- Th: (TS26, immunohistochemistry) PMID:22922231; (TS26, immunohistochemistry) PMID:18570257; 3 more
- Tox: (TS23, RNA in situ) PMID:21267068
- Tspyl4: (TS23, RNA in situ) PMID:21267068
- Fam180a (family with sequence similarity 180, member A): (TS23, RNA in situ) PMID:21267068
- Dnajc6: (TS23, RNA in situ) PMID:21267068
- Dkk1 (dickkopf WNT signaling pathway inhibitor 1): (TS23, RNA in situ) PMID:21267068
- Ifi44l: (TS23, RNA in situ) PMID:21267068
- Atp8a1 (ATPase phospholipid transporting 8A1): (TS23, RNA in situ) PMID:21267068
- Mrps27: (TS23, RNA in situ) PMID:21267068
- Chga: (TS23, RNA in situ) PMID:21267068
- Gabbr1: (TS23, RNA in situ) PMID:21267068
- Klhl28: (TS23, RNA in situ) PMID:21267068
- Grk3: (TS23, RNA in situ) PMID:21267068
- Map4k4: (TS23, RNA in situ) PMID:21267068
- Rab27a: (TS23, RNA in situ) PMID:21267068
- Frmpd2: (TS23, RNA in situ) PMID:21267068
- Tsbp1: (TS23, RNA in situ) PMID:21267068
- Fxyd6: (TS23, RNA in situ) PMID:21267068
- Fam216a: (TS23, RNA in situ) PMID:21267068
- Retreg2: (TS23, RNA in situ) PMID:21267068
- Ahi1: (TS23, RNA in situ) PMID:21267068
- Cadps: (TS23, RNA in situ) PMID:21267068
- Arl11: (TS23, RNA in situ) PMID:21267068
- Tbce: (TS23, RNA in situ) PMID:21267068
- Kcnd2: (TS23, RNA in situ) PMID:21267068
- Hspa4l: (TS23, RNA in situ) PMID:21267068
- Rps6kl1: (TS23, RNA in situ) PMID:21267068
- Rab39b: (TS23, RNA in situ) PMID:21267068
- Eloc: (TS23, RNA in situ) PMID:21267068
- Gdpd5: (TS23, RNA in situ) PMID:21267068
- Bltp2: (TS23, RNA in situ) PMID:21267068
- Slc22a4: (TS23, RNA in situ) PMID:21267068
- Hap1: (TS23, RNA in situ) PMID:21267068
- Tlcd3b: (TS23, RNA in situ) PMID:21267068
- Mapre2: (TS23, RNA in situ) PMID:21267068
- Smpd3 (sphingomyelin phosphodiesterase 3, neutral): (TS23, RNA in situ) PMID:21267068
- Snurf: (TS23, RNA in situ) PMID:21267068
- Amer2: (TS23, RNA in situ) PMID:21267068
- Ttl: (TS23, RNA in situ) PMID:21267068
- Gjd2: (TS23, RNA in situ) PMID:21267068
- Krt2 (keratin 2): (TS23, RNA in situ) PMID:21267068
- Nob1 (NIN1/RPN12 binding protein 1 homolog): (TS23, RNA in situ) PMID:21267068
- Csn1s2a: (TS23, RNA in situ) PMID:21267068
- Mapk10: (TS23, RNA in situ) PMID:21267068
- Snap25: (TS23, RNA in situ) PMID:21267068
- Ncam1: (TS23, RNA in situ) PMID:21267068
- Tspan32 (tetraspanin 32): (TS23, RNA in situ) PMID:21267068
- Ttbk1: (TS23, RNA in situ) PMID:21267068
- Snrpg: (TS23, RNA in situ) PMID:21267068
- Atp6v1b2: (TS23, RNA in situ) PMID:21267068
- Mprip: (TS23, RNA in situ) PMID:21267068
- Mpp3: (TS23, RNA in situ) PMID:21267068
- Tspan13: (TS23, RNA in situ) PMID:21267068
- Sostdc1: (TS23, RNA in situ) PMID:21267068
- Abca3: (TS23, RNA in situ) PMID:21267068
- Ppp1r17: (TS23, RNA in situ) PMID:21267068
- Gdap2: (TS23, RNA in situ) PMID:21267068
- Prepl (prolyl endopeptidase-like): (TS23, RNA in situ) PMID:21267068
- Them4: (TS23, RNA in situ) PMID:21267068
- Vat1l: (TS23, RNA in situ) PMID:21267068
- Akap6: (TS23, RNA in situ) PMID:21267068
- Acsl5: (TS23, RNA in situ) PMID:21267068
- Fabp5: (TS23, RNA in situ) PMID:21267068
- Acat3: (TS23, RNA in situ) PMID:21267068
- Csmd2: (TS23, RNA in situ) PMID:21267068
- Aldoart2: (TS23, RNA in situ) PMID:21267068
- Gpr162: (TS23, RNA in situ) PMID:21267068
- Tspan7 (tetraspanin 7): (TS23, RNA in situ) PMID:21267068
- Dpysl3: (TS23, RNA in situ) PMID:21267068
- Parp8: (TS23, RNA in situ) PMID:21267068
- Bbs9: (TS23, RNA in situ) PMID:21267068
- Dnajb6: (TS23, RNA in situ) PMID:21267068
- Zfp954: (TS23, RNA in situ) PMID:21267068
- Camk2b: (TS23, RNA in situ) PMID:21267068
- Gria4: (TS23, RNA in situ) PMID:21267068
- Jph4: (TS23, RNA in situ) PMID:21267068
- Nckap1: (TS23, RNA in situ) PMID:21267068
- Cdh2: (TS23, RNA in situ) PMID:21267068
- Zfyve27: (TS23, RNA in situ) PMID:21267068
- Lonrf2: (TS23, RNA in situ) PMID:21267068
- Polr3k: (TS23, RNA in situ) PMID:21267068
- L1cam: (TS23, RNA in situ) PMID:21267068
- Map2: (TS23, RNA in situ) PMID:21267068
- Hand2: (TS23, RNA in situ) PMID:21267068
- Dclk2: (TS23, RNA in situ) PMID:21267068
- Tmem179 (transmembrane protein 179): (TS23, RNA in situ) PMID:21267068
- Csdc2: (TS23, RNA in situ) PMID:21267068
- Fdps: (TS23, RNA in situ) PMID:21267068
- Ugt1a10: (TS23, RNA in situ) PMID:21267068
- Trp53bp1: (TS23, RNA in situ) PMID:21267068
- Mad2l2: (TS23, RNA in situ) PMID:21267068
- Acss2: (TS23, RNA in situ) PMID:21267068
- Por: (TS23, RNA in situ) PMID:21267068
- Lpin1: (TS23, RNA in situ) PMID:21267068
- Apex1: (TS23, RNA in situ) PMID:21267068
- Cul2: (TS23, RNA in situ) PMID:21267068
- Lrrn3: (TS23, RNA in situ) PMID:21267068
- Pcdhb9: (TS23, RNA in situ) PMID:21267068
- Strap: (TS23, RNA in situ) PMID:21267068
- Cstf3: (TS23, RNA in situ) PMID:21267068
- Gpc2: (TS23, RNA in situ) PMID:21267068
- Tmem50b: (TS23, RNA in situ) PMID:21267068
- Get3: (TS23, RNA in situ) PMID:21267068
- Washc5 (WASH complex subunit 5): (TS23, RNA in situ) PMID:21267068
- Mtmr7: (TS23, RNA in situ) PMID:21267068
- Ldlr: (TS23, RNA in situ) PMID:21267068
- Zhx3: (TS23, RNA in situ) PMID:21267068
- Ptprs: (TS23, RNA in situ) PMID:21267068
- Rgl2: (TS23, RNA in situ) PMID:21267068
- Ddhd1: (TS23, RNA in situ) PMID:21267068
- Rab31: (TS23, RNA in situ) PMID:21267068
- Evi5: (TS23, RNA in situ) PMID:21267068
- Tbpl1: (TS23, RNA in situ) PMID:21267068
- Mmp15: (TS23, RNA in situ) PMID:21267068
- Zfp763: (TS23, RNA in situ) PMID:21267068
- Ciapin1: (TS23, RNA in situ) PMID:21267068
- Mettl25: (TS23, RNA in situ) PMID:21267068
- Klhl7: (TS23, RNA in situ) PMID:21267068
- Arl8a: (TS23, RNA in situ) PMID:21267068
- Tle4: (TS23, RNA in situ) PMID:21267068
- Ilf2: (TS23, RNA in situ) PMID:21267068
- Cartpt: (TS23, RNA in situ) PMID:21267068
- Bicd1: (TS23, RNA in situ) PMID:21267068
- Snap91: (TS23, RNA in situ) PMID:21267068
- Pcp4: (TS23, RNA in situ) PMID:21267068
- Gm3099: (TS23, RNA in situ) PMID:21267068
- Iars1: (TS23, RNA in situ) PMID:21267068
- Hsbp1: (TS23, RNA in situ) PMID:21267068
- Abat: (TS23, RNA in situ) PMID:21267068
- Fv1: (TS23, RNA in situ) PMID:21267068
- Scn3b: (TS23, RNA in situ) PMID:21267068
- Atad1 (ATPase family, AAA domain containing 1): (TS23, RNA in situ) PMID:21267068
- Kif3c: (TS23, RNA in situ) PMID:21267068
- Il17d: (TS23, RNA in situ) PMID:21267068
- Dner: (TS23, RNA in situ) PMID:21267068
- Slc25a14: (TS23, RNA in situ) PMID:21267068
- Nova2: (TS23, RNA in situ) PMID:21267068
- Ccdc28b: (TS23, RNA in situ) PMID:21267068
- Mapk7: (TS23, RNA in situ) PMID:21267068
- Cacybp: (TS23, RNA in situ) PMID:21267068
- Gpc1: (TS23, RNA in situ) PMID:21267068
- Gpsm1: (TS23, RNA in situ) PMID:21267068
- Apbb1: (TS23, RNA in situ) PMID:21267068
- Dlgap4: (TS23, RNA in situ) PMID:21267068
- Rmp64: (TS23, RNA in situ) PMID:21267068
- Nipal3 (NIPA-like domain containing 3): (TS23, RNA in situ) PMID:21267068
- Pfkp: (TS23, RNA in situ) PMID:21267068
- Tmx2: (TS23, RNA in situ) PMID:21267068
- Cmas: (TS23, RNA in situ) PMID:21267068
- Phox2a: (TS21, immunohistochemistry) PMID:8922421
- Npc2: (TS23, RNA in situ) PMID:21267068
- Plekha5: (TS23, RNA in situ) PMID:21267068
- Atp1a2 (ATPase, Na+/K+ transporting, alpha 2 polypeptide): (TS23, RNA in situ) PMID:21267068
- Ctnna2: (TS23, RNA in situ) PMID:21267068
- Tmem120a: (TS23, RNA in situ) PMID:21267068
- Erc2: (TS23, RNA in situ) PMID:21267068
- Fry (FRY microtubule binding protein): (TS23, RNA in situ) PMID:21267068
- Sptan1: (TS23, RNA in situ) PMID:21267068
- Pik3cd: (TS23, RNA in situ) PMID:21267068
- Septin3 (septin 3): (TS23, RNA in situ) PMID:21267068
- Fsd1: (TS23, RNA in situ) PMID:21267068
- Herc2: (TS23, RNA in situ) PMID:21267068
- Scg3: (TS23, RNA in situ) PMID:21267068
- Cers4: (TS23, RNA in situ) PMID:21267068
- Olfm1: (TS23, RNA in situ) PMID:21267068
- Pou6f1: (TS23, RNA in situ) PMID:21267068
- Cyp51: (TS23, RNA in situ) PMID:21267068
- Gabrg2: (TS23, RNA in situ) PMID:21267068
